GO term: terminal bouton
Species: Mus musculus
Database: Gene Ontology annotations
Description: Terminal inflated portion of the axon, containing the specialized apparatus necessary to release neurotransmitters. The axon terminus is considered to be the whole region of thickening and the terminal bouton is a specialized region of it.
Identifier: GO:0043195
Synonyms: bouton; presynaptic bouton; synaptic bouton; terminal button
Parent terms: is a presynapse; part of axon terminus
Child terms with annotated genes: hippocampal mossy fiber expansion (2); rod bipolar cell terminal bouton (1); photoreceptor cell terminal bouton (3)
Aspect: cellular component
Evidence codes: IBA biological aspect of ancestor; IC inferred by curator; IDA direct assay; IEA electronic annotation; ISO sequence orthology; ISS sequence or structural similarity

Genes annotated directly (25):
- Aak1 (AP2 associated kinase 1): located in, ISS; ISO
- Ap1s1 (adaptor protein complex AP-1, sigma 1): located in, IDA (part of hippocampus) PMID:20203623
- Ap3d1 (adaptor-related protein complex 3, delta 1 subunit): is active in, IBA | located in, IDA (part of corpus striatum) PMID:20089890; IDA (part of dentate gyrus) PMID:20089890
- Calca (calcitonin/calcitonin-related polypeptide, alpha): located in, IDA (part of neuron; part of extensor digitorum longus) PMID:10208559; IDA (part of neuron; part of soleus) PMID:10208559; IDA (part of neuron; part of popliteus) PMID:10208559; IDA (part of neuron; part of skeletal musculature) PMID:10532808; 2 more
- Ghrh (growth hormone releasing hormone): is active in, IBA | located in, IDA (part of neuron; part of median eminence) PMID:7694848
- Kcnma1 (potassium large conductance calcium-activated channel, subfamily M, alpha member 1): located in, IDA (part of cochlear outer hair cell; part of organ of Corti) PMID:15328414
- L1cam (L1 cell adhesion molecule): located in, IDA PMID:16537644
- Lrrk2 (leucine-rich repeat kinase 2): located in, IC PMID:21307259; IEA
- Napb (N-ethylmaleimide sensitive fusion protein attachment protein beta): is active in, IBA | located in, ISO
- Nmu (neuromedin U): is active in, IBA | located in, ISO; IEA
- Ntrk2 (neurotrophic tyrosine kinase, receptor, type 2): located in, IDA PMID:16819522
- Ophn1 (oligophrenin 1): is active in, IBA | located in, IDA (part of CNS neuron (sensu Vertebrata); part of hippocampus CA3) PMID:19481455
- Pfn2 (profilin 2): located in, IDA (part of brain) PMID:17541406
- Prnp (prion protein): part of, IDA PMID:15262264
- Prss12 (serine protease 12 neurotrypsin (motopsin)): is active in, IBA | located in, IDA PMID:18272678
- Rab3a (RAB3A, member RAS oncogene family): located in, IDA (part of CA1 field of hippocampus; part of CA3 field of hippocampus) PMID:16782817; ISO
- Rab5a (RAB5A, member RAS oncogene family): located in, ISS (part of hippocampal neuron); IEA; ISO
- Septin5 (septin 5): located in, IDA (part of neuron; part of globus pallidus) PMID:11064363
- Slc18a2 (solute carrier family 18 (vesicular monoamine), member 2): is active in, IBA | located in, ISO
- Slc18a3 (solute carrier family 18 (vesicular monoamine), member 3): is active in, IBA | located in, IDA (part of motor neuron; part of esophagus skeletal muscle) PMID:9853118
- Synj1 (synaptojanin 1): located in, ISS
- Syp (synaptophysin): located in, IDA (part of hippocampus) PMID:20203623; IDA PMID:29350434; ISO
- Tbc1d24 (TBC1 domain family, member 24): located in, ISS
- Unc13b (unc-13 homolog B): is active in, IBA | located in, ISS; ISO
- Ush2a (usherin): colocalizes with, ISS | located in, ISO

Genes annotated directly: is active in, IBA (11):
- Calb1 (calbindin 1)
- Cplx1 (complexin 1)
- Slc18a1 (solute carrier family 18 (vesicular monoamine), member 1)
- Cplx2 (complexin 2)
- Napa (N-ethylmaleimide sensitive fusion protein attachment protein alpha)
- Scgn (secretagogin, EF-hand calcium binding protein)
- Cplx4 (complexin 4)
- Unc13c (unc-13 homolog C)
- Unc13a (unc-13 homolog A)
- Cplx3 (complexin 3)
- Calb2 (calbindin 2)

Genes annotated directly: located in, ISO (48):
Adcyap1, Bdnf, Blvrb, Cck, Cckar, Cnga1, Cyfip1, Cyp19a1, Dbh, Dpysl2, Drd4, Erc2, Esr1, Fmr1, Gabrb3, Gria2, Gria3, Gria4, Grik1, Grik3, Grik4, Grik5, Grin1, Grin2a, Grin2b,
Grip1, Grm4, Grm7, Hcn4, Ilk, Kcnc2, Mylk2, Opn1sw, P2rx2, P2rx3, P2rx4, P2rx7, Pclo, Pnmt, Polg, Ppp2ca, Prph, Ptprn2, Rpl26, Snca, Sncb, Syt11, Th

Genes annotated directly: located in, ISO; IEA (10):
- Prkn (parkin RBR E3 ubiquitin protein ligase)
- Slc4a8 (solute carrier family 4 (anion exchanger), member 8)
- Cad (carbamoyl-phosphate synthetase 2, aspartate transcarbamylase, and dihydroorotase)
- Ntsr1 (neurotensin receptor 1)
- Cngb1 (cyclic nucleotide gated channel beta 1)
- Hspa8 (heat shock protein family A (Hsp70) member 8)
- Adora1 (adenosine A1 receptor)
- Npy (neuropeptide Y)
- Grik2 (glutamate receptor, ionotropic, kainate 2 (beta 2))
- Oxt (oxytocin)

Further genes annotated to more specific terms (5):
Slc1a7, Mical1, Rapgef3, Tnn, Stx3
